ATP-dependent RNA helicase activity (GO:0004004)
Drosophila melanogaster, FlyEnrichr library GO Molecular Function 2018

Set type: genes annotated to a Gene Ontology molecular function

Genes (33):
ais, ath, bel, bgcn, Brr2, CG10333, CG1582, CG3225, CG32533, CG8611, CG8915, CG9143, CG9630, Dbp45A, Ddx56, Dhx15, Hel25E, kz, l(2)37Cb, mle, Mtr4, pea, Prp16, Prp5, pths,
Rhau, Rs1, sip1, spn-E, Suv3, tst, Upf1, vas
